Pathway: Classical antibody-mediated complement activation
Species: Rattus norvegicus
Database: Reactome, Enrichment Map gene sets
Identifier: R-RNO-173623.1
Note: members projected from human orthologs

Genes (98):
AABR07034730.2 AABR07060971.1 AABR07061001.1 AABR07065782.1 AABR07065808.1 AABR07065812.2 AABR07065813.1 C1qa C1qb C1qc C1r C1s Crp ENSRNOG00000062324 ENSRNOG00000062682 ENSRNOG00000062762 ENSRNOG00000062853 ENSRNOG00000062915 ENSRNOG00000062976 ENSRNOG00000063148 ENSRNOG00000063329 ENSRNOG00000063340 ENSRNOG00000063341 ENSRNOG00000063422 ENSRNOG00000063550
ENSRNOG00000063572 ENSRNOG00000063707 ENSRNOG00000063791 ENSRNOG00000064041 ENSRNOG00000064061 ENSRNOG00000064085 ENSRNOG00000064245 ENSRNOG00000064481 ENSRNOG00000064582 ENSRNOG00000065160 ENSRNOG00000065181 ENSRNOG00000065237 ENSRNOG00000065406 ENSRNOG00000065564 ENSRNOG00000065629 ENSRNOG00000065670 ENSRNOG00000065675 ENSRNOG00000065690 ENSRNOG00000065855 ENSRNOG00000066010 ENSRNOG00000066072 ENSRNOG00000066203 ENSRNOG00000066380 ENSRNOG00000066406 ENSRNOG00000066431
ENSRNOG00000066785 ENSRNOG00000066812 ENSRNOG00000066814 ENSRNOG00000066904 ENSRNOG00000066922 ENSRNOG00000066926 ENSRNOG00000066971 ENSRNOG00000067010 ENSRNOG00000067025 ENSRNOG00000067233 ENSRNOG00000067273 ENSRNOG00000067516 ENSRNOG00000067603 ENSRNOG00000067643 ENSRNOG00000067679 ENSRNOG00000067883 ENSRNOG00000068055 ENSRNOG00000068059 ENSRNOG00000068381 ENSRNOG00000068499 ENSRNOG00000068847 ENSRNOG00000069193 ENSRNOG00000069427 ENSRNOG00000069491 ENSRNOG00000069766
ENSRNOG00000069828 ENSRNOG00000069901 ENSRNOG00000069940 ENSRNOG00000070091 ENSRNOG00000070192 ENSRNOG00000070244 ENSRNOG00000070247 ENSRNOG00000070810 ENSRNOG00000070812 ENSRNOG00000070816 ENSRNOG00000070832 ENSRNOG00000070933 ENSRNOG00000071049 ENSRNOG00000071091 Ighl4 Igkv2-112l1 Igkv8-30l1 Igkvl-ps6 Igkvl10 Igkvl12 Igkvl13 Iglc1 Igll1
